Organism: Homo sapiens
Source: Enrichr library HuBMAP ASCT plus B augmented w RNAseq Coexpression
Set type: marker genes of a cell type
Resource: https://hubmapconsortium.github.io/ccf-asct-reporter/

Genes (101):
ADGRL2, AMOTL2, ANGPTL2, ANTXR1, APP, BGN, BOC, C1QTNF5, CADPS2, CAP2, CD44, CDH11, CNN3, COL12A1, COL16A1, COL1A1, COL3A1, COL4A1, COL4A2, COL5A2, COL6A1, CPE, CRYAB, DAB2IP, DDAH1,
DDR1, DIP2C, DKK3, DOCK1, DPYSL3, EDNRA, EFEMP1, EFNB2, EFS, EGFR, FBXL7, FIBIN, FSTL1, GJA1, GLI3, GNG12, GPC1, GPRC5B, HSPA12A, HSPB8, HTRA1, ID4, IGFBP3, IGFBP5, ISLR,
KIAA1217, LRIG1, LRIG3, MATN2, MXRA5, NAV2, NEO1, NTN4, NUAK1, PALLD, PAMR1, PARD3B, PARVA, PCDH18, PCDHB4, PCDHGC3, PDZRN3, PFN2, PLPP3, PLXNB1, POSTN, PRICKLE2, PRRX1, PTN, PTPN21,
PTPRG, PTPRK, RGMB, RND3, S100A16, SCARA3, SFRP1, SGCB, SH3BP4, SH3D19, SHROOM3, SLC1A1, SMOC2, SNX7, SOD3, SOX9, TEAD1, THBS2, THY1, TMEM47, TNC, TNS2, TRIM2, WFS1, WWTR1,
YAP1

Set: Epithelial Stem Cell (id:188)
